PIEZO1
Homo sapiens, miEAA, miRTarBase mature

microRNAs (17):
hsa-miR-4447, hsa-miR-885-3p, hsa-miR-5698, hsa-miR-10b-5p, hsa-miR-625-5p, hsa-miR-103a-3p, hsa-miR-4525, hsa-miR-1275, hsa-miR-4665-5p, hsa-miR-92b-5p, hsa-miR-4723-5p, hsa-miR-4472, hsa-miR-5010-5p, hsa-miR-940, hsa-miR-7111-5p, hsa-miR-6870-5p, hsa-miR-3191-3p
